# PAWR

Organism: Homo sapiens
Source: Harmonizome dataset Pathway Commons Protein-Protein Interactions
Set type: interacting protein
Association: protein-protein associations from low-throughput or high-throughput protein-protein interaction data
Measurement: association by data aggregation

PRKC, apoptosis, WT1, regulator. The tumor suppressor WT1 represses and activates transcription. The protein encoded by this gene is a WT1-interacting protein that itself functions as a transcriptional repressor. It contains a putative leucine zipper domain which interacts with the zinc finger DNA binding domain of WT1. This protein is specifically upregulated during apoptosis of prostate cells. [provided by RefSeq, Jul 2008] (NCBI Entrez Gene Database, 5074)

Genes (272):
UGDH, AATF, DRD2, NEXN, PPP3CA, LUC7L2, MPRIP, GSTP1, TUBA1B, DUT, ACTR3, ATP6V1C1, RPL18A, SYNPO, RPL23A, BCLAF1, DLST, IDE, VAV2, H4C6, RPS9, GRWD1, SRSF10, CD2AP, RPL30,
DAPK3, APEH, HSPA1L, PLS3, NPM1, XRCC6, SVIL, MYH10, ITPR3, PABPC1, RPS20, RPS3A, PTBP1, CTTN, H2BC9, RUVBL1, FLII, MYO18A, SQSTM1, PML, PPM1G, CCAR1, ARPC4, EGFR, NIBAN2,
THRAP3, ABLIM3, IPO7, CORO1C, ACTN4, RPS13, PRMT5, UACA, UBC, DDX6, NFKB1, SHMT1, MYO6, TUFM, SLC25A4, RPL26, CCDC85C, CAND1, CFL1, RPS18, SSBP1, CBR1, PPP1CB, IQGAP1, ARPC5,
CTNNA1, NFKBIA, ACTG1, SPTAN1, SHC1, SPECC1L, SHMT2, WDR1, RPS28, LRRFIP2, PLEC, MICAL3, RPS14, PRKCZ, HNF4A, RPS8, MYH14, DHX9, IMPDH2, EED, THAP1, RUVBL2, AP2A1, RPL35A, EIF4A1,
KRT8, RCC2, LMNA, PPP6R3, EPPK1, TES, HSPA5, ACTR2, DDX5, TUBB3, PRDX1, ACTC1, RPL27, JMJD6, SHCBP1, CENPT, SAPCD2, SLC25A3, KRT7, RPL18, TPM1, HNRNPA1, FSCN1, SLC5A1, KIF23,
GMFB, PRKCI, CAMK2D, SPSB4, MYL12A, HNRNPH1, RBBP7, SERPINH1, PPP2R3C, RPL27A, CCM2L, SCIN, AP2S1, RPL3, FLNA, PDLIM7, HNRNPF, EIF4A3, NONO, ATP5F1A, CD59, HTRA1, HSPA8, TAOK2, H3-3A,
MYO1C, RPL10, RPLP2, EEF1G, ACTG2, TUBB, RACGAP1, ARPC2, TUBB4B, VCL, GRB2, AP2M1, PCMT1, SAFB2, HADHB, KRT18, SPSB2, ACTN1, DDX39B, HNRNPK, GSN, DLD, RAI14, FLNB, H3C2,
ATP5F1C, ARPC1A, EEF1A1, PHGDH, RPS26, DYNLL1, DNAJA2, CFL2, LIMA1, GSTM1, FBXO45, SRP9, RPL23, ANXA6, MYO3B, SOS1, PKM, LMO7, PAN2, MYL6, SPSB1, PDCD6, RPL7, PTPN11, VAV3,
RPL21, STAT1, MYH9, HNRNPH2, PPIA, VPS29, TLN2, RPS23, PPP2R1A, PPP1R9B, PRKDC, S100A6, ATAD3A, RPL24, HNRNPA2B1, WT1, H2AC19, TMOD3, IFT54, HSPB1, FBXO25, RPS15A, DBN1, RPS25, SMARCA5,
KRT17, CEP43, MYO1A, NUCLEOLIN, UBB, SNRPD2, ABLIM1, RRAS2, SPECC1, SNX2, CORO1B, RPL31, ARPC3, SMU1, SRP14, LUZP1, CARS1, TUBA4A, CBLB, HSPD1, RPL4, RPL36, EEF2, AP2B1, CAPZB,
SNX6, SLC5A7, RPL12, RELA, PPP1R12A, HSP90AB1, DST, TOP1, TPM2, RPS5, IFT20, HNRNPU, MATR3, SPTBN1, ANXA2, RPS16, TFPT, MYO1B, GSTM3, ILF3, RPS3, RPS11

Link: http://www.ncbi.nlm.nih.gov/gene/5074
